Gene class: Elevated expression in Macrophages (cell type (protein)) (part 1 of 2)
Species: Homo sapiens
Database: Human Protein Atlas

Genes (661):
- ABCA1: (cell type enhanced, 3865953.6 Intensity)
- ABCC10: (cell type enhanced, 1517909.4 Intensity)
- ABCD1: (cell type enhanced, 16079700.1 Intensity)
- ABCG1: (cell type enriched, 126187.5 Intensity)
- ABCG2: (group enriched, 326234.8 Intensity)
- ABHD3: (group enriched, 179470.2 Intensity)
- ABI3: (group enriched, 7523460.8 Intensity)
- ABL1: (group enriched, 750407.5 Intensity)
- ACAP2: (cell type enhanced, 13037248.1 Intensity)
- ACHE: (group enriched, 2213469.2 Intensity)
- ACKR1: (group enriched, 1321500.5 Intensity)
- ACKR5: (cell type enriched, 1600212.1 Intensity)
- ACVRL1: (cell type enriched, 2520481.2 Intensity)
- ADA2: (cell type enhanced, 4554391.1 Intensity)
- ADAM9: (group enriched, 943866.5 Intensity)
- ADAMTS4: (cell type enriched, 16163.8 Intensity)
- ADAP2: (cell type enriched, 7571574.3 Intensity)
- ADCY7: (cell type enhanced, 382301.8 Intensity)
- ADGRE2: (cell type enriched, 13098.6 Intensity)
- ADGRE5: (group enriched, 14742826.4 Intensity)
- ADGRL4: (group enriched, 91631.2 Intensity)
- ADPRH: (cell type enhanced, 3833675.1 Intensity)
- AGBL5: (group enriched, 27893.5 Intensity)
- AIF1 (allograft inflammatory factor 1): (cell type enhanced, 88359172.4 Intensity)
- AKNA: (group enriched, 2371348.9 Intensity)
- AMPD3: (cell type enhanced, 10416894.3 Intensity)
- ANKRD22: (group enriched, 1846109.3 Intensity)
- ANKRD44: (group enriched, 10156473.2 Intensity)
- ANO9: (group enriched, 3301771.3 Intensity)
- AOAH: (group enriched, 1510329.0 Intensity)
- AP5S1: (cell type enhanced, 1134776.0 Intensity)
- AP5Z1: (cell type enriched, 897655.8 Intensity)
- APBB1IP: (group enriched, 11903308.8 Intensity)
- APH1B: (cell type enhanced, 37479.8 Intensity)
- APOBEC3D: (group enriched, 535726.6 Intensity)
- APOBR: (cell type enhanced, 3505804.0 Intensity)
- APOL3: (group enriched, 1010734.7 Intensity)
- APOL5: (cell type enriched, 99537.1 Intensity)
- APOL6: (group enriched, 64460.0 Intensity)
- ARAP1: (group enriched, 27022030.4 Intensity)
- ARHGAP15: (group enriched, 2869510.8 Intensity)
- ARHGAP17: (cell type enhanced, 30630522.8 Intensity)
- ARHGAP25: (group enriched, 47706653.5 Intensity)
- ARHGAP30: (group enriched, 7549341.3 Intensity)
- ARHGAP4: (group enriched, 57364274.4 Intensity)
- ARHGAP45: (group enriched, 17552452.8 Intensity)
- ARHGAP9: (group enriched, 10243683.3 Intensity)
- ARHGDIB: (cell type enhanced, 61862356.0 Intensity)
- ARHGEF18: (cell type enhanced, 17055988.5 Intensity)
- ARHGEF6: (cell type enhanced, 22532603.9 Intensity)
- ARID3A: (cell type enhanced, 18854663.6 Intensity)
- ARMC5: (group enriched, 90074.5 Intensity)
- ARPC1B: (cell type enhanced, 119619653.2 Intensity)
- ARR3: (group enriched, 557416.4 Intensity)
- ARRB2: (cell type enhanced, 7814562.6 Intensity)
- ART4: (cell type enhanced, 415252.7 Intensity)
- ATG13: (cell type enhanced, 885179.6 Intensity)
- ATN1: (group enriched, 969634.0 Intensity)
- ATP11C: (group enriched, 5855891.2 Intensity)
- ATR: (cell type enhanced, 2223190.1 Intensity)
- AXL (AXL receptor tyrosine kinase): (cell type enhanced, 1966480.3 Intensity)
- B2M: (cell type enhanced, 50141543.3 Intensity)
- BCL3: (group enriched, 459359.9 Intensity)
- BIN2: (group enriched, 6646342.1 Intensity)
- BLNK: (cell type enhanced, 1030101.9 Intensity)
- BLTP3A: (cell type enhanced, 1117410.9 Intensity)
- BLTP3B: (group enriched, 2426118.5 Intensity)
- BMP2K: (cell type enhanced, 3463715.5 Intensity)
- BMPER: (group enriched, 1257080.4 Intensity)
- BNC2: (group enriched, 1218142.6 Intensity)
- BORCS6: (cell type enhanced, 2582311.3 Intensity)
- BRPF3: (group enriched, 3852706.5 Intensity)
- BTF3L4: (cell type enhanced, 26600991.4 Intensity)
- BTK: (cell type enhanced, 9279608.2 Intensity)
- CALHM6: (cell type enriched, 164318.9 Intensity)
- CARD16 (caspase recruitment domain family member 16): (group enriched, 1255993.7 Intensity)
- CARD8: (group enriched, 1287374.0 Intensity)
- CARD9: (cell type enriched, 15612008.0 Intensity)
- CARMIL1 (capping protein regulator and myosin 1 linker 1): (cell type enhanced, 21461968.3 Intensity)
- CASP1: (cell type enhanced, 20199769.8 Intensity)
- CASP10: (cell type enhanced, 2179632.8 Intensity)
- CASP4: (cell type enhanced, 561525.6 Intensity)
- CCDC137: (group enriched, 154839.0 Intensity)
- CCDC86: (group enriched, 1072151.6 Intensity)
- CCDC87: (cell type enriched, 157509.0 Intensity)
- CCL19: (group enriched, 88645.7 Intensity)
- CCL21: (group enriched, 148117.6 Intensity)
- CCPG1 (cell cycle progression 1): (cell type enhanced, 1408991.4 Intensity)
- CCR1: (cell type enhanced, 91172.7 Intensity)
- CD14: (cell type enriched, 14136473.1 Intensity)
- CD163: (cell type enriched, 24198013.9 Intensity)
- CD163L1: (cell type enriched, 5974926.8 Intensity)
- CD180: (group enriched, 2263545.2 Intensity)
- CD2: (group enriched, 828553.5 Intensity)
- CD209: (cell type enriched, 206316655.3 Intensity)
- CD28: (group enriched, 89976.5 Intensity)
- CD300A: (group enriched, 293137.2 Intensity)
- CD300LF: (cell type enriched, 42842.0 Intensity)
- CD302: (cell type enhanced, 603069.7 Intensity)
- CD33: (group enriched, 1299936.7 Intensity)
- CD38: (cell type enhanced, 4466468.2 Intensity)
- CD4: (group enriched, 2406598.8 Intensity)
- CD68: (group enriched, 2407670.9 Intensity)
- CD72: (group enriched, 4237423.2 Intensity)
- CD74: (group enriched, 16890599.5 Intensity)
- CD84 (CD84 molecule): (group enriched, 889530.7 Intensity)
- CD86 (CD86 molecule): (cell type enriched, 7006.4 Intensity)
- CDH5: (group enriched, 8015031.0 Intensity)
- CEACAM16 (CEA cell adhesion molecule 16, tectorial membrane component): (group enriched, 216372.4 Intensity)
- CEMIP: (group enriched, 105399586.0 Intensity)
- CEMIP2: (cell type enhanced, 10917562.0 Intensity)
- CEP164: (group enriched, 7368357.9 Intensity)
- CEPT1: (cell type enhanced, 1937348.0 Intensity)
- CETP: (group enriched, 7125573.7 Intensity)
- CFAP43: (group enriched, 2582696.2 Intensity)
- CHRD (chordin): (group enriched, 372974.9 Intensity)
- CHST13: (cell type enhanced, 1864897.6 Intensity)
- CHST7: (group enriched, 31673.4 Intensity)
- CKLF: (cell type enriched, 195046.4 Intensity)
- CLCN7: (cell type enhanced, 5033002.9 Intensity)
- CLDN5: (cell type enhanced, 1325906.2 Intensity)
- CLEC10A: (cell type enriched, 193496.1 Intensity)
- CLEC4A: (cell type enriched, 4780.2 Intensity)
- CLEC4G: (cell type enriched, 104459851.1 Intensity)
- CLEC4M: (cell type enriched, 197528731.2 Intensity)
- CLIC2: (cell type enhanced, 21189942.9 Intensity)
- CLN6: (cell type enhanced, 7377353.4 Intensity)
- CMA1: (cell type enhanced, 53114196.8 Intensity)
- CMIP: (group enriched, 3868550.0 Intensity)
- CMKLR1: (cell type enriched, 651047.9 Intensity)
- CMPK2: (cell type enhanced, 4953128.8 Intensity)
- CNOT8: (cell type enhanced, 38681.6 Intensity)
- COLEC12: (cell type enhanced, 23770134.5 Intensity)
- COLGALT1: (cell type enhanced, 170874762.3 Intensity)
- CORO7: (group enriched, 163053090.0 Intensity)
- COTL1: (group enriched, 142333497.9 Intensity)
- CPA3: (group enriched, 73163880.6 Intensity)
- CR2: (group enriched, 1881646.5 Intensity)
- CRLF3: (group enriched, 13468921.5 Intensity)
- CRY1: (group enriched, 133068.9 Intensity)
- CRYBB1: (cell type enriched, 614585.6 Intensity)
- CSF1R: (cell type enriched, 3127989.4 Intensity)
- CSK: (group enriched, 45674641.5 Intensity)
- CTNNA2: (cell type enhanced, 28026644.2 Intensity)
- CTSC: (cell type enhanced, 31836749.1 Intensity)
- CYBB: (group enriched, 44539404.0 Intensity)
- CYTH3: (cell type enhanced, 6766370.5 Intensity)
- CYTH4: (group enriched, 8840420.2 Intensity)
- DAB2: (group enriched, 83159700.8 Intensity)
- DAPP1: (cell type enhanced, 938273.7 Intensity)
- DAXX: (group enriched, 1055533.8 Intensity)
- DCK: (group enriched, 9007029.8 Intensity)
- DDX60: (cell type enhanced, 11323218.8 Intensity)
- DEF8: (cell type enhanced, 212016.3 Intensity)
- DENND1C: (group enriched, 2818142.9 Intensity)
- DENND3 (DENN domain containing 3): (cell type enhanced, 17475249.9 Intensity)
- DENND4B: (cell type enhanced, 5284805.5 Intensity)
- DHRS11 (dehydrogenase/reductase 11): (cell type enhanced, 10228484.4 Intensity)
- DNASE1L3: (cell type enriched, 14767129.8 Intensity)
- DOCK11: (group enriched, 12955173.1 Intensity)
- DOCK2: (group enriched, 82786481.1 Intensity)
- DOCK8 (dedicator of cytokinesis 8): (group enriched, 34518741.4 Intensity)
- DOK1: (cell type enhanced, 451704.4 Intensity)
- DOK2: (cell type enhanced, 18555287.4 Intensity)
- DOK3: (group enriched, 8708554.1 Intensity)
- DTX2: (group enriched, 215168.2 Intensity)
- DTX3L: (cell type enhanced, 5989100.4 Intensity)
- EAF1: (group enriched, 315670.6 Intensity)
- EBI3: (cell type enhanced, 740836.0 Intensity)
- EHBP1L1: (cell type enhanced, 34353295.7 Intensity)
- EIF4EBP1 (eukaryotic translation initiation factor 4E binding protein 1): (group enriched, 176699.6 Intensity)
- ELMO2: (cell type enhanced, 11988961.6 Intensity)
- EMB: (group enriched, 483692.4 Intensity)
- EML6: (group enriched, 7320239.4 Intensity)
- EPB41L2 (erythrocyte membrane protein band 4.1 like 2): (cell type enhanced, 1108664147.0 Intensity)
- EPS15: (cell type enhanced, 24427014.1 Intensity)
- EPSTI1: (group enriched, 68580.5 Intensity)
- ERAL1: (cell type enhanced, 1263478.4 Intensity)
- ERCC6L2: (cell type enriched, 9399.8 Intensity)
- ERI1: (cell type enhanced, 583683.5 Intensity)
- ERICH1 (glutamate rich 1): (group enriched, 851253.3 Intensity)
- EVA1C: (group enriched, 9839559.2 Intensity)
- EVC: (group enriched, 4078721.3 Intensity)
- EVI2B: (cell type enhanced, 4061296.9 Intensity)
- EVL: (group enriched, 9136530.0 Intensity)
- F13A1: (cell type enriched, 303219078.8 Intensity)
- F13B: (cell type enhanced, 205649.4 Intensity)
- F2RL3: (cell type enriched, 29913.7 Intensity)
- F5: (cell type enhanced, 3402072.6 Intensity)
- F8: (group enriched, 661424.6 Intensity)
- FAM20A: (group enriched, 549815.5 Intensity)
- FAM53B: (group enriched, 108444.1 Intensity)
- FCER1G: (group enriched, 10511672.2 Intensity)
- FCGR1A: (group enriched, 342338.4 Intensity)
- FCGR3A: (group enriched, 790640.7 Intensity)
- FCGRT: (cell type enriched, 11654205.6 Intensity)
- FCHSD2: (cell type enhanced, 4663895.2 Intensity)
- FCN3: (cell type enhanced, 1437391.0 Intensity)
- FEM1B: (group enriched, 74962.0 Intensity)
- FERMT3: (group enriched, 438989239.6 Intensity)
- FES: (group enriched, 14343801.6 Intensity)
- FGD2: (group enriched, 89468450.5 Intensity)
- FKBP15: (cell type enhanced, 38646176.0 Intensity)
- FLT4: (cell type enriched, 2584967.9 Intensity)
- FMNL1: (group enriched, 13378822.2 Intensity)
- FNBP1 (formin binding protein 1): (cell type enhanced, 66142734.6 Intensity)
- FNDC3B: (group enriched, 1669372.9 Intensity)
- FOLR2: (cell type enriched, 9492289.9 Intensity)
- FOXRED2: (group enriched, 4488018.1 Intensity)
- FPR3: (cell type enriched, 1371178.1 Intensity)
- FRMD4A: (cell type enhanced, 5235566.0 Intensity)
- FRMD4B: (cell type enhanced, 606017.8 Intensity)
- FRMD6: (group enriched, 1807517.8 Intensity)
- FUCA1: (cell type enhanced, 36024276.8 Intensity)
- FYB1: (cell type enhanced, 19892746.8 Intensity)
- GAB3: (cell type enriched, 97842.4 Intensity)
- GALNT1: (group enriched, 5170964.1 Intensity)
- GALNT6: (cell type enhanced, 1395951.3 Intensity)
- GBP2: (cell type enhanced, 7481803.0 Intensity)
- GBP4: (cell type enhanced, 223975.3 Intensity)
- GBP5: (group enriched, 32750265.0 Intensity)
- GCNT1: (group enriched, 90377.0 Intensity)
- GET1: (cell type enhanced, 5305786.8 Intensity)
- GIMAP1: (cell type enhanced, 61677642.3 Intensity)
- GIMAP4: (group enriched, 76056270.3 Intensity)
- GIMAP5: (cell type enhanced, 21823669.6 Intensity)
- GIMAP7: (group enriched, 7033774.9 Intensity)
- GIMAP8: (group enriched, 54620781.0 Intensity)
- GIPC3: (cell type enhanced, 2449315.1 Intensity)
- GIT2: (cell type enhanced, 24381184.5 Intensity)
- GLMP: (cell type enhanced, 641251.7 Intensity)
- GMFG (glia maturation factor gamma): (group enriched, 28933675.6 Intensity)
- GMIP: (group enriched, 14917892.5 Intensity)
- GNA15: (group enriched, 991902.6 Intensity)
- GPR137B: (group enriched, 543137.4 Intensity)
- GPRC5B: (group enriched, 218582.6 Intensity)
- GPSM3: (group enriched, 1437706.0 Intensity)
- GRAP: (group enriched, 6320910.3 Intensity)
- GRN: (group enriched, 2044573.8 Intensity)
- GSAP: (cell type enriched, 7732.2 Intensity)
- GSDMA: (group enriched, 9617650.2 Intensity)
- GSDMD (gasdermin D): (cell type enhanced, 22502038.2 Intensity)
- GUCY2C: (group enriched, 63610.3 Intensity)
- GYPC: (group enriched, 1635655.1 Intensity)
- HAUS3: (cell type enhanced, 19239983.5 Intensity)
- HCK: (group enriched, 30655671.6 Intensity)
- HCLS1: (group enriched, 76393093.2 Intensity)
- HDC: (group enriched, 77271.8 Intensity)
- HFE: (cell type enriched, 2727495.0 Intensity)
- HGFAC: (group enriched, 3967477.0 Intensity)
- HIRIP3: (cell type enhanced, 231452.6 Intensity)
- HK3: (group enriched, 80263903.3 Intensity)
- HLA-A: (cell type enhanced, 31717344.8 Intensity)
- HLA-B: (cell type enhanced, 69472194.3 Intensity)
- HLA-DMA: (cell type enhanced, 2347440.0 Intensity)
- HLA-DMB: (group enriched, 2090408.0 Intensity)
- HLA-DQA1: (group enriched, 4051277.2 Intensity)
- HLA-E: (group enriched, 6620325.2 Intensity)
- HLA-F: (cell type enhanced, 12002049.4 Intensity)
- HMGN2: (group enriched, 1631823.6 Intensity)
- HMOX1: (cell type enhanced, 39171339.9 Intensity)
- HPGDS: (cell type enhanced, 169396.2 Intensity)
- HPS6: (cell type enhanced, 2118262.3 Intensity)
- HSF1: (cell type enhanced, 5994415.8 Intensity)
- HVCN1 (hydrogen voltage gated channel 1): (cell type enhanced, 39772007.7 Intensity)
- ICAM1: (cell type enhanced, 31894531.0 Intensity)
- ICAM2: (cell type enhanced, 533753.1 Intensity)
- IFI30: (group enriched, 419118.1 Intensity)
- IFI35: (cell type enhanced, 9467435.4 Intensity)
- IFI44: (group enriched, 187628.3 Intensity)
- IFI44L: (cell type enriched, 7396.3 Intensity)
- IFIH1: (cell type enhanced, 2720714.2 Intensity)
- IFIT1: (cell type enhanced, 11615185.9 Intensity)
- IFIT2: (cell type enhanced, 2216366.0 Intensity)
- IFIT3: (cell type enhanced, 8931353.5 Intensity)
- IGFLR1: (group enriched, 134413.7 Intensity)
- IGHV3-64D (immunoglobulin heavy variable 3-64D): (cell type enhanced, 61852179.9 Intensity)
- IGSF6: (group enriched, 2171353.7 Intensity)
- IKBIP: (cell type enhanced, 19041926.7 Intensity)
- IKBKB: (cell type enhanced, 25409310.0 Intensity)
- IKBKE: (group enriched, 572099.5 Intensity)
- IL16: (group enriched, 23026676.3 Intensity)
- IL18: (cell type enhanced, 5084763.5 Intensity)
- IL2RA: (cell type enriched, 40976.6 Intensity)
- IL2RG: (group enriched, 45928.2 Intensity)
- IL33: (cell type enhanced, 1055421.0 Intensity)
- IL3RA: (group enriched, 119494.6 Intensity)
- IL4I1: (cell type enhanced, 31639140.1 Intensity)
- IL4R: (group enriched, 10179.1 Intensity)
- IMPDH1: (cell type enhanced, 22832126.9 Intensity)
- INPP5D: (group enriched, 48137657.1 Intensity)
- INTS6L: (cell type enhanced, 123981.7 Intensity)
- IRF4: (group enriched, 988112.1 Intensity)
- IRF5: (cell type enhanced, 1494557.4 Intensity)
- IRF7: (group enriched, 333699.3 Intensity)
- IRF8: (group enriched, 9637034.4 Intensity)
- ISG20L2: (cell type enhanced, 1748766.4 Intensity)
- ITGAL: (group enriched, 6062910.3 Intensity)
- ITGAX: (cell type enhanced, 11858870.9 Intensity)
- ITGB1BP1 (integrin subunit beta 1 binding protein 1): (cell type enhanced, 284657.4 Intensity)
- ITGB7: (group enriched, 877503.9 Intensity)
- ITSN2: (cell type enhanced, 10435258.1 Intensity)
- JAK1: (cell type enhanced, 7509768.6 Intensity)
- JAK3: (group enriched, 1548952.9 Intensity)
- JMJD1C: (group enriched, 144238.9 Intensity)
- KANK3: (group enriched, 9637454.2 Intensity)
- KATNBL1: (group enriched, 259005.6 Intensity)
- KBTBD13: (cell type enhanced, 216888.4 Intensity)
- KCNAB1: (cell type enhanced, 248244.2 Intensity)
- KDM5D: (group enriched, 181127.3 Intensity)
- KDR: (group enriched, 904831.4 Intensity)
- KLHDC10: (group enriched, 1721888.4 Intensity)
- KMT2B: (cell type enhanced, 979309.5 Intensity)
- KRT74 (keratin 74): (group enriched, 978427.1 Intensity)
- KXD1: (group enriched, 590693.3 Intensity)
- LAIR1: (cell type enhanced, 4222659.1 Intensity)
- LAPTM5: (group enriched, 88930.5 Intensity)
- LCP1 (lymphocyte cytosolic protein 1): (group enriched, 480632473.2 Intensity)
- LCP2: (cell type enhanced, 41068997.6 Intensity)
- LGALS8: (cell type enhanced, 11435940.5 Intensity)
- LGALS9: (cell type enhanced, 101450965.9 Intensity)
- LGMN: (cell type enhanced, 7070088.6 Intensity)
- LILRB4: (cell type enriched, 5739.4 Intensity)
- LILRB5: (cell type enriched, 14397699.1 Intensity)
- LIME1 (Lck interacting transmembrane adaptor 1): (cell type enhanced, 408449.4 Intensity)
- LIPA: (group enriched, 5806028.3 Intensity)
- LPXN: (group enriched, 4615862.4 Intensity)
- LRCH1: (group enriched, 1148993.5 Intensity)
- LRMDA: (group enriched, 1723526.4 Intensity)
- LRP8: (group enriched, 1401906.4 Intensity)
- LRRC25: (group enriched, 4661377.2 Intensity)
- LRRK1: (group enriched, 11669623.4 Intensity)
- LST1: (cell type enhanced, 2477258.1 Intensity)
- LTC4S: (cell type enriched, 4883030.9 Intensity)
- LY75: (cell type enhanced, 6072935.8 Intensity)
- LY86: (cell type enriched, 467174.6 Intensity)
- LY96: (cell type enriched, 1871744.9 Intensity)
- LYN: (cell type enhanced, 47422845.7 Intensity)
